Organism: Homo sapiens
Source: DGIdb

Targets (4):
- XK (X-linked Kx blood group antigen, Kell and VPS13A binding protein): TTD
- CACNA1B (calcium voltage-gated channel subunit alpha1 B): TTD
- GMNN (geminin DNA replication inhibitor): DTC
- SCN5A (sodium voltage-gated channel alpha subunit 5): TTD

Compound: LOMERIZINE
